Gene set: Hydrops Fetalis
Species: Homo sapiens
Database: Harmonizome dataset DisGeNET Gene-Disease Associations
Description: The abnormal accumulation of fluid in two or more fetal compartments, including ascites, pleural effusion, pericardial effusion, and skin edema. (Human Phenotype Ontology, HP_0001789)
Link: https://www.disgenet.org/browser/0/1/0/C0020305
Set type: disease
Association: gene-disease associations curated from genetic association studies
Measurement: genetic association by data aggregation from genome-wide association and other genetic association studies

Genes (90):
- ABO (ABO, alpha 1-3-N-acetylgalactosaminyltransferase and alpha 1-3-galactosyltransferase)
- ADAMTS3 (ADAM metallopeptidase with thrombospondin type 1 motif 3)
- AGGF1 (angiogenic factor with G-patch and FHA domains 1)
- AHCY (adenosylhomocysteinase)
- ALPK3 (alpha kinase 3)
- ASAH1 (N-acylsphingosine amidohydrolase 1)
- ATP1A2 (ATPase Na+/K+ transporting subunit alpha 2)
- BICD2 (BICD cargo adaptor 2)
- BSND (barttin CLCNK type accessory subunit beta)
- CACNA1C (calcium voltage-gated channel subunit alpha1 C)
- CANT1 (calcium activated nucleotidase 1)
- CASP10 (caspase 10)
- CCBE1 (collagen and calcium binding EGF domains 1)
- CD36 (CD36 molecule (CD36 blood group))
- CD44 (CD44 molecule (IN blood group))
- CDAN1 (codanin 1)
- COL11A1 (collagen type XI alpha 1 chain)
- COL2A1 (collagen type II alpha 1 chain)
- DYNC2H1 (dynein cytoplasmic 2 heavy chain 1)
- DYNC2I1 (dynein 2 intermediate chain 1)
- DYNC2I2 (dynein 2 intermediate chain 2)
- EPB41 (erythrocyte membrane protein band 4.1)
- EPHB4 (EPH receptor B4)
- FAS (Fas cell surface death receptor)
- FASLG (Fas ligand)
- FAT4 (FAT atypical cadherin 4)
- FIG4 (FIG4 phosphoinositide 5-phosphatase)
- FLNB (filamin B)
- FLT4 (fms related receptor tyrosine kinase 4)
- FOXC2 (forkhead box C2)
- FOXP3 (forkhead box P3)
- GATA5 (GATA binding protein 5)
- GBA1 (glucosylceramidase beta 1)
- GBE1 (1,4-alpha-glucan branching enzyme 1)
- GPI (glucose-6-phosphate isomerase)
- GRB2 (growth factor receptor bound protein 2)
- GRIP1 (glutamate receptor interacting protein 1)
- GRP (gastrin releasing peptide)
- GUSB (glucuronidase beta)
- GYPC (glycophorin C (Gerbich blood group))
- HADHA (hydroxyacyl-CoA dehydrogenase trifunctional multienzyme complex subunit alpha)
- HADHB (hydroxyacyl-CoA dehydrogenase trifunctional multienzyme complex subunit beta)
- HBA1 (hemoglobin subunit alpha 1)
- HBA2 (hemoglobin subunit alpha 2)
- HRAS (HRas proto-oncogene, GTPase)
- IFT80 (intraflagellar transport 80)
- KLF1 (KLF transcription factor 1)
- LHCGR (luteinizing hormone/choriogonadotropin receptor)
- LIPA (lipase A, lysosomal acid type)
- LZTR1 (leucine zipper like post translational regulator 1)
- NEK1 (NIMA related kinase 1)
- NEK9 (NIMA related kinase 9)
- NEU1 (neuraminidase 1)
- NMNAT2 (nicotinamide nucleotide adenylyltransferase 2)
- NPC2 (NPC intracellular cholesterol transporter 2)
- NPR1 (natriuretic peptide receptor 1)
- PEX3 (peroxisomal biogenesis factor 3)
- PIEZO1 (piezo type mechanosensitive ion channel component 1 (Er blood group))
- PIGA (phosphatidylinositol glycan anchor biosynthesis class A)
- PKLR (pyruvate kinase L/R)
- PLD1 (phospholipase D1)
- PMM2 (phosphomannomutase 2)
- PRKAR1A (protein kinase cAMP-dependent type I regulatory subunit alpha)
- PRKCD (protein kinase C delta)
- PTH1R (parathyroid hormone 1 receptor)
- PTPN11 (protein tyrosine phosphatase non-receptor type 11)
- RARS2 (arginyl-tRNA synthetase 2, mitochondrial)
- RASGRP1 (RAS guanyl releasing protein 1)
- RBM38 (RNA binding motif protein 38)
- RIT1 (Ras like without CAAX 1)
- RYR1 (ryanodine receptor 1)
- SCN2A (sodium voltage-gated channel alpha subunit 2)
- SEA (S13 erythroblastosis (avian) oncogene homolog)
- SEC23B (SEC23 homolog B, COPII component)
- SGPL1 (sphingosine-1-phosphate lyase 1)
- SHOC2 (SHOC2 leucine rich repeat scaffold protein)
- SLC17A5 (solute carrier family 17 member 5)
- SLC26A2 (solute carrier family 26 member 2)
- SOS2 (SOS Ras/Rho guanine nucleotide exchange factor 2)
- SOX18 (SRY-box transcription factor 18)
- SPTA1 (spectrin alpha, erythrocytic 1)
- SPTB (spectrin beta, erythrocytic)
- TALDO1 (transaldolase 1)
- TAPT1 (transmembrane anterior posterior transformation 1)
- TRIP11 (thyroid hormone receptor interactor 11)
- TTN (titin)
- UNC13D (unc-13 homolog D)
- VAC14 (VAC14 component of PIKFYVE complex)
- WDR35 (WD repeat domain 35)
- WNT7A (Wnt family member 7A)
